Organism: Drosophila melanogaster
Source: Alliance of Genome Resources disease annotations
Evidence codes: IEA electronic annotation

Associated genes (5):
- bib (big brain): implicated via orthology, IEA based on AQP5 (Hsa)
- Drip (drip): implicated via orthology, IEA based on AQP5 (Hsa)
- Eglp1 (Entomoglyceroporin 1): implicated via orthology, IEA based on AQP5 (Hsa)
- Eglp2 (Entomoglyceroporin 2): implicated via orthology, IEA based on AQP5 (Hsa)
- Eglp4 (Entomoglyceroporin 4): implicated via orthology, IEA based on AQP5 (Hsa)

Disease: Bothnian type palmoplantar keratoderma
A nonepidermolytic palmoplantar keratoderma characterized by a diffuse nonepidermolytic form of palmoplantar keratoderma where the affected areas take on a white, spongy appearance upon exposure to water that has material basis in heterozygous mutation in the AQP5 gene on chromosome 12q13.12.
Identifier: DOID:0111707
Synonyms: Diffuse Palmoplantar Keratoderma, Bothnian Type; PPKB
Parent terms: is a nonepidermolytic palmoplantar keratoderma; is a autosomal dominant disease; is a Diffuse Palmoplantar Keratoderma
